GO term: RNA polymerase III type 2 promoter sequence-specific DNA binding
Species: Saccharomyces cerevisiae S288C
Database: Gene Ontology annotations
Description: Binding to a sequence of DNA that is a part of a type 2 promoter that controls transcription by RNA polymerase III. Type 2 promoters consist of an A box and a B box downstream of the transcription start site within the sequence within the sequence of the mature RNA. Type 2 promoters are found in many tRNA genes as well as in other small RNAs.
Identifier: GO:0001003
Parent terms: is a RNA polymerase III cis-regulatory region sequence-specific DNA binding
Aspect: molecular function
Evidence codes: IDA direct assay; IPI physical interaction

Genes annotated directly (6):
- TFC8 (transcription factor TFIIIC subunit TFC8): contributes to, IDA PMID:2404611
- TFC7 (transcription factor TFIIIC subunit TFC7): contributes to, IDA PMID:2404611
- TFC6 (transcription factor TFIIIC subunit TFC6): contributes to, IDA PMID:2404611
- TFC3 (transcription factor TFIIIC subunit TFC3): contributes to, IDA PMID:2404611
- TFC4 (transcription factor TFIIIC subunit TFC4): contributes to, IDA PMID:2404611
- TFC1 (transcription factor TFIIIC subunit TFC1): contributes to, IDA PMID:2404611

Complexes and other annotated entities (1):
- DNA-directed RNA polymerase III complex: enables, IPI PMID:26605533
